Gene set: intermediate stratum of TPaA
Species: Mus musculus (genes given as human orthologs)
Database: Harmonizome dataset Allen Brain Atlas Adult Mouse Brain Tissue Gene Expression Profiles
Set type: tissue
Association: gene-tissue associations by differential expression of gene across tissues
Measurement: gene expression by in situ hybridization

High expression (547):
SLC67A1, ULK3, ITGB6, LTF, CCDC39, CCT6B, ARL5B, UBE3A, NFKBID, RALB, NAT8, RXFP3, TLX2, TMEM190, AGA, ADAMTS18, HOXA10, SZRD1, FAIM, SLC22A24, RNASE13, CCNJ, SIGIRR, TEX22, MAP3K11,
PRPSAP1, ZBTB5, ITIH1, HAL, IFI44L, GRAMD1A, CIRBP, CDK5RAP3, ARHGAP27, ATXN7L3B, N4BP2L1, C4orf33, LGALS12, MLANA, SPINK5, NIPAL4, NDFIP1, TTC24, PSMB8, DERL3, VCPKMT, PKD1L1, APBA3, IMPG1, RAB27B,
IL27RA, C17orf58, PCDH8, RNF186, PRG3, REV3L, KISS1R, TBC1D10C, DICER1, MCM4, ICE2, ALPK3, URI1, COLEC11, CYB5D1, NCR1, ZNF551, KPRP, ITGA10, CANX, PHC3, REG1B, MMRN1, TUBAL3, CYP1A1,
HDGFL3, SETD5, COL4A4, ZNF267, CATSPERG, SLC13A1, FRMPD2, PIWIL2, CPLANE1, RMDN2, RTL3, PHF13, ASPM, GNB3, EEF2KMT, BAG2, CALCR, IMMP2L, ANKRD9, OTP, SLC37A1, RPL3L, CHAF1A, DAXX, PNRC2,
SULT1B1, DDX19B, NKAPD1, SMAD9, DAPK2, GPR50, KLHL36, HESX1, RPS23, PFDN4, BRWD1, TRH, ZSCAN10, VAX1, PIK3IP1, THAP7, CMPK1, H3C15, ADAM30, MAGOHB, MKNK1, AVP, CUTC, INTS9, TGM4,
TCEA2, ATP7B, PEX3, OR4K5, KIF2C, EFNA2, RBM6, ADAM28, REG4, IFIT1B, AP4M1, BORCS5, MTIF2, HEATR1, HOOK3, TEAD2, PCDH18, TCEA3, NAPRT, MTTP, GUCD1, CPB2, RHBDD2, PRPSAP2, GEMIN5,
PLCB2, PRMT1, HS6ST2, AMACR, ATOH1, GNL3L, TOP3A, DAAM1, NT5DC1, CYBB, BARX2, LIN28B, TEX28, SLC30A1, RLBP1, NR2C1, MS4A5, NTS, LY86, FAM53C, TOX4, SPINT1, POLDIP3, CYB561D1, SLC6A18,
KLKB1, AHCY, KLHL21, PLAC8, COL25A1, MAIP1, PAFAH1B2, PCTP, PPAN, VWC2, CPT1B, ARID3A, IGF2BP1, CHD1L, RTL8B, TMPRSS11A, METTL1, GPATCH2, ESR1, TRIM38, RD3, GALNS, RSPH3, CASTOR1, OXT,
TLR9, SENP7, GPX1, ERN1, METTL2A, SGCZ, SYNGR2, SLC25A34, ALDH3B1, GPR62, NUP58, NR5A1, STOX1, ZNF362, EPO, CAMP, MFAP2, HSF4, MPO, EXOSC7, CCDC15, GABRP, ZNF112, RPS15, PCDH17,
IFRD2, CES3, MEIG1, GALNT1, PRSS50, RBM14, SPATA9, TFAP2E, PRPF38A, TNFAIP3, DCP1B, C9orf152, SMC6, PIERCE2, PHETA2, ARR3, BYSL, ORMDL1, EPB41L4B, CISH, SLC38A10, TUT1, FGD6, TCF3, RPS21,
GALR1, COX19, DOCK2, CMTR1, STRIP1, EXOC3L2, HOXA4, CLRN3, KRT8, PLSCR1, IRF8, SOD3, ABCB4, JMJD8, ASIC3, USP27X, DPP7, FTSJ3, MAPKAPK5, ATP13A4, SSH1, CDC7, XPC, FAM221B, ZBTB33,
BSDC1, MBL2, MUC13, AWAT2, RFTN1, IRF1, ATG10, AFF4, KCNK16, LMOD3, IFI35, CYB561D2, VPS13C, THAP4, CAV3, CASD1, FUBP3, SPMAP2, TNFRSF13C, RPL8, FBP1, CFAP161, ZMYM5, BRD1, SCARA5,
DNAH1, SCN7A, G6PC1, GTF2H1, TOPORS, PRRC2B, MIS12, SHE, ALX3, USP11, USP30, FEZF1, TMEM101, CTXN2, SSBP4, ANAPC4, CHTF18, DRAM1, MMP7, TRA2B, MEMO1, LRRC10, NEMP2, SH3TC2, CNOT10,
CHRNA10, ARVCF, RP1L1, SDR16C5, GRID1, SCG5, CD320, HIP1R, MYG1, TBL3, MGAM, BSPRY, DLGAP5, CATSPERB, BIRC2, RWDD2A, VSIG2, C8orf58, TXNDC11, ERG, BBOX1, SURF4, CADM1, FSTL5, DCXR,
SEZ6L, CPSF7, CSTF2, HNRNPD, MESD, MOSPD2, GALC, CNPY3, GABRQ, BORCS7, RABIF, ALPG, DSCAM, LRRC45, TPP2, SLC5A2, CENPM, EEF1B2, HSD3B1, P2RX2, SSR1, CCL4, CREB1, CCDC138, CDC42EP2,
ALDH18A1, OR56A4, TLL2, GLG1, CPSF4, CDKN2C, NXF1, RNASE2, CCDC178, SH3BP5L, SDF4, NPBWR1, SART1, USB1, SCML4, HEMGN, MORN1, PHF5A, PGR, MRPL43, AP1S3, WNT16, PAK1IP1, RPP40, TAB1,
RFXANK, TMEM86A, GPR132, DNASE2, DOCK6, NTPCR, RRM1, ANGPTL1, TAC3, MINAR2, LCMT2, USP1, BNIPL, C14orf180, TSLIG3B, CD99L2, PACC1, FKBP6, CYP26A1, LRRC40, EID2B, P3H3, MAGEL2, GREB1, TMEM208,
STAG3, ADCK5, FAM53A, FBXO10, MFSD2A, SNRNP70, PLA2G3, NIPSNAP3A, NR2F2, NAGS, OIT3, TMEM161B, CYP4A22, HSD11B1, UCK2, MYCBP2, NIT2, NMRK1, DNTT, DONSON, CRYZ, COL9A2, CEP68, PNMA8B, ALKBH8,
TMPRSS11D, VGF, PPP4C, NAA30, LSM2, STARD3NL, ANKRD65, QRFP, PNMA2, PEG10, TFR2, SPEM2, KLF4, BLCAP, INHBC, MOSMO, CD86, PMCH, BLK, FXYD6, FRAT1, NUDCD2, RPA3, HTR7, TMEM183A,
E2F3, CD5, KAZN, OR1L6, ZDHHC21, PPY, GDPD2, ARMC3, CR1L, H2BC10, TAF12, FBXL4, IFT74, NPR2, SHMT1, UGT3A1, GPR17, ARL10, HPN, FAM110A, HNF4A, TUBG2, BOC, CCN4, SLC44A2,
RNF40, TP53BP1, PRF1, RRS1, SLC25A38, ANKRD34A, NPB, IGBP1, CWC15, EFHD1, SMTNL2, TGDS, SLC5A11, NGB, DPH6, ECHDC1, PROC, CORO1C, PLEKHA3, CLN3, SDSL, TXNDC2, BCS1L, SLC28A3, ACVRL1,
RAD51B, DRC10, RDH12, COG2, INSL5, EPM2AIP1, NOG, TXNDC5, BUB3, CIMIP6, RCAN1, ARHGAP36, TENT5A, AMY2B, CCDC182, FXYD4, CFB, C20orf141, KLHL15, ABCD3, DDX55, BFSP2

Low expression (692):
PACRG, RHOH, TMEM232, GRAMD2A, RAB3IP, SEPTIN5, NAALADL2, TRIM33, GPR151, ARHGAP10, PFAS, PPP3CC, NLRP2, MYO1E, ZFP62, MYOG, RIMS4, KRT76, ADCY1, TG, CDC42BPG, EGLN3, BARX1, BTBD8, FXYD3,
SIAH2, COMMD9, ZNF175, PPP1R3D, ATP2C1, TMEM69, MCTS1, RPS6KA3, SCNN1B, IPO11, BNIP1, DDX4, CRTAM, MAPK13, PRR29, ZC3H4, PCGF5, SMC2, PRSS36, NDC80, ZKSCAN3, PYGO2, FBXO46, ZNF382, INTS6L,
DCAF5, AOPEP, KIAA0825, GLT1D1, PTCD3, OTOP2, KYAT3, RIGI, NYAP2, STBD1, OR2V2, MYLK3, PAXBP1, CXCR5, SLC4A5, XPO4, COLGALT2, CCNO, SERF2, ZNF770, PAIP1, LRCH4, TIPRL, PATJ, GZMK,
HSD17B1, ARHGEF37, ENO1, NPNT, KAZALD1, UBXN1, SLC25A37, MEX3C, EHBP1, CEP72, UBE2G1, C11orf87, SELENOI, IKZF2, PSD4, ACOT4, RRAS, CCDC126, OR11A1, PDE7A, KANSL1L, GNPTAB, FAF1, DTD2, TCEAL5,
SCUBE1, WRN, GAPDH, HDAC9, F7, PCYT1A, KCNMA1, CDC42BPB, KHDC4, CHRNA5, KRT77, SSTR5, MLXIP, ZMAT3, MED23, TMEM45A, PGS1, ZNF438, FBXL15, ZNF212, ZDHHC23, SMG6, KLHDC7A, ADRA2C, LMAN2,
NOTCH1, MIPOL1, GLT8D2, SLC37A2, CCDC154, KCNJ11, PREB, TOMM22, HOXC4, MTHFD2L, STRA6, SYVN1, TIGD5, PNPLA5, GRAMD1B, POFUT4, MLLT6, CPLX3, WASF3, FGFBP3, GAB2, SGPL1, PAX5, NCAPD3, SLC5A6,
MZB1, SSTR3, MSANTD1, NIT1, SACK1H, TTC23, SEC23A, RABGAP1, FOXI1, CFAP57, DUSP12, GPR12, UEVLD, CA5B, TRAK1, MCM2, SLC25A46, RNF166, AFF1, RWDD1, PFN1, C18orf32, OR8D4, MBD1, COG6,
SLC3A2, SCRN3, CCDC43, CCNE1, GPKOW, SOCS2, MED26, ACP3, GALR3, OXLD1, TSPAN12, DENND4C, DNAH14, PPFIA2, TRIM6, C11orf97, NT5C1A, IKBKG, IRAG2, FUT2, PRCP, UBAP1, SYT5, NTNG2, NFIC,
PRRT3, RAB11FIP5, TDRD9, CFL1, VAV2, PAN2, HDAC1, MARK1, TTC39B, LTB, ATP6AP2, KPNA2, GBGT1, CYP27B1, RFC2, NUDT22, OR51F2, MAP1LC3A, EPN3, STK39, JAG1, STRIP2, CFAP221, DNA2, BTBD1,
TBX20, SPRED2, TSPAN5, RGS7BP, ASAP1, CPS1, BTBD2, LRIG2, RHOU, GNB5, KCNJ3, TRIM23, LARP6, FBXO34, SOCS4, IGFN1, ZBTB10, ATP6V1G1, RNF182, VPS13A, TMED6, CDC37, KRT73, MRPS2, CEP57,
PABPC5, ACY3, TDRD5, MDFIC, COQ8A, DMGDH, BRI3, PDGFB, DHRS4, MYBPHL, ELL2, HKDC1, ZFP37, MRPS18A, ASAH2, WDTC1, TP53INP2, PODN, RBAK, FBXO16, OTUD4, FDXR, EML4, YAE1, RTF2,
PEX11G, RAPGEF6, APOBEC2, ARHGEF28, AFAP1, PRRG1, GRB14, TTC9, PHF24, MSRB3, ATG12, DHX29, CCDC88A, CYP2S1, ZBTB35, PRPF39, BDP1, PAQR9, ABO, PPM1B, MAN2A1, DEXI, PFKFB2, HHATL, ADORA1,
FYRD1, PTPN7, PDCD10, MTUS1, CAPN1, SSU72, GRIN2A, TMEM202, GPR39, GTPBP1, KLHL3, LARP7, MTHFD1, FOXK2, LRP12, PEBP1, BLM, HEXA, EIF3J, ECM1, AGTPBP1, COX11, PGCKA1, LRRTM3, TFDP2,
ZNHIT2, BAP1, ACOT1, WDR70, PACSIN3, CCSER2, UGT1A6, PLEKHM2, PI15, WWP1, NABP1, CENATAC, RLF, PPM1H, SCUBE2, HERPUD2, CEP43, C6orf120, KLHL38, NAPG, CBX6, MED24, B3GALT4, NUP54, KDM4C,
CRISPLD1, ZDHHC14, EMC7, UFD1, CCDC33, USP44, NFIB, IQCK, GRIK4, RAPGEF5, MAGEB18, SLC37A4, LCORL, ACAD11, HOXD1, KIF1C, PTK7, ZC3H7B, SEC14L1, CCR9, LIPE, RMND5A, GABRD, ATP5MG, BRF1,
TP63, MEDAG, ABCD2, C5orf52, EPHX4, UBE2Q1, ANKRD12, VAX2, BAG5, CELSR2, TAF1B, ARHGEF19, NOL10, ATP13A3, MAPK14, OR10W1, AKR1C3, CCDC85B, PTHLH, SYNDIG1L, DIXDC1, TOGARAM1, ROBO3, GNAL, NUAK2,
GKN1, RNF216, CPM, SLC4A7, CDK6, STYK1, ITGA5, YTHDF1, INTU, ELP4, NRCAM, SLC6A14, FGF21, ACKR5, WNT10B, RAPGEF2, C6orf47, PLEKHA5, RAD52, RUSC2, MRPS25, ADAM11, NCOA1, TM2D1, RIPOR3,
ABHD17A, ITGA7, EFR3A, ZNF180, CACNG7, IGF1R, CYTL1, MCHR1, UPK1A, LARP4, SLC25A26, LGI2, SKP2, DKC1, TMEM107, CCDC66, SLC24A4, PGBD5, TSNAXIP1, FBXO42, OTOP1, EPHB4, ZSCAN30, CASP14, LDAF1,
CLTC, COIL, EIF2A, MGAT3, ACADM, SCN8A, LPAR4, LRP4, CALN1, KCNMB2, LIN28A, OGFRL1, ORAI2, ZBTB17, PRDM2, FAAH, SKIC8, FUT9, AP5S1, OR7A17, RPGRIP1, NDP, TFIP11, TRIM37, FAM131B,
SLC34A3, C1orf116, NIF3L1, ITSN2, ATP6V0A1, MED20, MTPAP, FBXW7, LRRC52, TMEM216, RILPL2, FBLN7, GALNT7, SUPT4H1, PDGFA, SCGB1A1, ATP23, CORO2B, MAFG, MRPL4, CSNK1G3, GLRX2, TBC1D9, COL5A1, PLGRKT,
NQO2, MIX23, PEDS1, APAF1, ERF, WARS1, CCNG2, FAM90A1, ACVR1, TNMD, PTPN21, CGRRF1, ZNF800, OR4E2, SMIM7, PCDHB16, LAMA5, EVI5, SUN2, GOPC, UBXN11, EHD3, REPS2, BACH2, TRADD,
FARP1, UBE2D1, FAM151B, CCDC13, WTAP, TRIM16, MRPL3, PLPP6, RO60, SV2B, TIGAR, MOB4, PRAM1, ACAT2, TADA1, POLG, TBC1D2, DDHD2, FREM2, BICD1, SWSAP1, P2RX4, YPEL4, CPXCR1, CCNY,
SPIRE1, ADGRE1, VTI1A, KLHL12, RNF181, LSMEM1, PIH1D1, DCLK1, CPEB3, CERK, SLC12A4, BZW2, CWF19L2, RALGPS1, BTBD10, POU3F4, PAQR3, GPCPD1, NOX1, PABPC1, TENT4B, WNT11, CDK5RAP2, BUD13, DPH1,
ZDHHC24, XKR8, PEPD, BCL2L15, ODAD1, LGR4, ZBTB26, TIMM10, KDM3B, RAB5C, CPEB1, IPO7, GTPBP3, P3H2, NUDT12, SLC25A44, NRIP3, CIMIP4, KSR1, ZCCHC4, GSPT1, WRAP53, MMP10, TMEM267, MRPL49,
FSAF1, ENY2, MFAP3L, BICD2, KRT16, RHOBTB1, ING3, TECPR2, RDH11, PTPRE, PCDHB8, XTBD1, SF3B4, ADAMTS17, DSTYK, ABCG8, ANKRD13C, MSANTD4, SEC14L3, WDR75, PRDM15, RBPJ, INPP5J, RBKS, AKT1S1,
ABCG1, MRRF, SLC29A2, TLL1, STAG1, TREML2, ABCC8, WLS, PCDHB11, KIF27, CCDC177, USP35, ZNF317, OXR1, POLR1F, HELB, EPG5, INPP4A, NKIRAS1, CFAP69, PLS1, ODR4, TFF1, EEF1AKMT1, CRAMP1,
SLC35E2B, SHMT2, GINS3, HHIPL2, REEP4, KLK14, COX14, LRBA, IFFO1, ELOVL2, MKKS, KDM7A, GTPBP2, CDV3, CRIPT, DDX49, CACNB4, SUN3, FIBCD1, LMF1, ZNF469, SLC45A4, LAMTOR3, CHST14, HDAC4,
XAF1, RALGAPA2, ANXA11, KRT35, LYSMD2, INHBB, ATXN3, RASL10A, USP48, EAF1, P2RY1, NEK1, DDX56, MRPL52, ACTG2, DLGAP2, SYT7
